# Lung Neoplasms

Organism: Mus musculus
Source: Rat Genome Database disease ontology annotations
Further genes annotated only to more specific terms: 6515
Evidence codes: EXP inferred from experiment; IEP expression pattern; IMP mutant phenotype; ISO sequence orthology

Tumors of the LUNG.

Genes annotated directly (296):
- Ceacam1: ISO from CTD PMID:21552421
- Tmem45a: ISO from CTD PMID:27935865
- Mir370: ISO from CTD PMID:25105010
- Cpe: ISO from CTD PMID:27935865
- Egr1: ISO from CTD PMID:27935865
- Sox2: ISO from CTD PMID:19801978
- Dok1: ISO from CTD PMID:20139980
- Gpx3: ISO from CTD PMID:19180532
- Mcl1 (myeloid cell leukemia sequence 1): ISO from CTD PMID:19903766
- Prdx6: ISO from CTD PMID:23692979
- Sox30: ISO from CTD PMID:25435374
- Muc12: ISO from CTD PMID:29054765
- Mpp1: ISO from CTD PMID:21552421
- Cdkn1c: ISO from CTD PMID:20512841
- Plau: severity, ISO PMID:2054790
- Dab2ip (disabled 2 interacting protein): ISO from CTD PMID:22046421
- Stn1: ISO from CTD PMID:28604730
- Dapk1: ISO from CTD PMID:15172992
- Jund: ISO from CTD PMID:27935865
- Rtel1: ISO from CTD PMID:28604730
- Runx3: ISO from CTD PMID:21552421
- Casp8: ISO from CTD PMID:17450141
- Casp7: disease progression, ISO PMID:23979166
- Pdlim4 (PDZ and LIM domain 4): ISO from CTD PMID:27935865
- Cyp24a1: ISO from CTD PMID:22797725
- Notch3: ISO from CTD PMID:17804716
- Lect2 (leukocyte cell-derived chemotaxin 2): ISO from CTD PMID:30453282
- Lncppara: ISO from CTD PMID:26199339
- Cbx5: ISO PMID:22900142
- Cd274: ISO from CTD PMID:27692344
- Hilpda: ISO from CTD PMID:27935865
- Ctnnb1: ISO from CTD PMID:18372914
- Tert: ISO from CTD PMID:11323394 | treatment, IMP PMID:19903903
- Jun: ISO from CTD PMID:20716630
- Myo18b: ISO from CTD PMID:29054765
- Alx4: ISO from CTD PMID:24037716
- Dnai7: ISO from CTD PMID:15064703 | susceptibility, IMP PMID:16862160
- Ppbp: ISO from CTD PMID:27935865
- Ercc1: ISO from CTD PMID:30453383
- Spry2 (sprouty RTK signaling antagonist 2): ISO from CTD PMID:15136453
- Chrnb4 (cholinergic receptor, nicotinic, beta polypeptide 4): ISO from CTD PMID:18385738
- Efemp1: ISO from CTD PMID:17671114
- Mir21a: ISO from CTD PMID:27323401
- Muc16: ISO from CTD PMID:29552305
- Mir511: ISO from CTD PMID:25105010
- Gstt1: ISO from CTD PMID:17000715
- Gc: ISO from CTD PMID:17902193
- Marcks: ISO from CTD PMID:27935865
- Cyp1a2 (cytochrome P450, family 1, subfamily a, polypeptide 2): ISO from CTD PMID:22072123
- Azgp1: ISO from CTD PMID:18978557
- Cbr2: EXP from CTD PMID:18597497
- Mir222: ISO from CTD PMID:25105010
- Mapk14: ISO from CTD PMID:17468755 | ameliorates, IMP PMID:31969449
- Clptm1l: ISO from CTD PMID:18978787
- Dpyd: ISO from CTD PMID:19020767
- Il24: ISO from CTD PMID:12830052
- Brca2: ISO from CTD PMID:24880342
- Ercc6: ISO from CTD PMID:17854076 | susceptibility, ISO PMID:18789574
- Ada: ISO from CTD PMID:2305558
- Crp: ISO from CTD PMID:17114654
- Ca12: ISO from CTD PMID:27935865
- Fubp1: ISO from CTD PMID:35915169
- Mir10a: ISO from CTD PMID:25105010
- Igbp1: ISO from CTD PMID:21339737
- Mir224: ISO from CTD PMID:25105010
- Tnf: ISO from CTD PMID:14587096
- Chrna5: ISO from CTD PMID:18385738
- Trp53: EXP from CTD PMID:16247444; ISO PMID:10564948; ISO from CTD PMID:11798837; 1 more
- Cyp2e1 (cytochrome P450, family 2, subfamily e, polypeptide 1): ISO from CTD PMID:1673675
- Rnaset2a: ISO from CTD PMID:28604730
- Irf4: ISO from CTD PMID:35915169
- Cbx7: IMP PMID:22214847; ISO PMID:22214847
- Ccn1: ISO from CTD PMID:27935865
- Usp18: ISO from CTD PMID:27980214
- Mmp9: ISO PMID:17914564; ISO PMID:20216542
- Chst15: ISO from CTD PMID:27935865
- Mmp7: ISO PMID:19596921
- Kras: IMP PMID:19966866; ISO from CTD PMID:10223196
- Arhgef5: ISO from CTD PMID:29054765
- Cyp1b1: ISO from CTD PMID:11376689
- Hras: ISO from CTD PMID:10779650
- Acsm1: ISO from CTD PMID:17114358
- Mir154: ISO from CTD PMID:25105010
- Jag1: ISO from CTD PMID:17804716
- Tlr4: ISO from CTD PMID:19925653
- Pdgfrb: IMP PMID:17050049
- Chek2 (checkpoint kinase 2): ISO from CTD PMID:24880342
- Ager: ISO from GAD PMID:15118671
- Mmp1b: ISO from CTD PMID:23548910
- Trp73: ISO from CTD PMID:28212736
- Ptgis: ISO from CTD PMID:11830527
- Mthfr: ISO from CTD PMID:17389614
- Iqsec1: ISO from CTD PMID:27935865
- Ace (angiotensin I converting enzyme): ISO from CTD PMID:21552421
- Mir127: ISO from CTD PMID:25105010
- Il2: ISO from CTD PMID:18298334
- Adam28: ISO from CTD PMID:20544843
- As3mt: ISO from CTD PMID:36399430
- Pten: ISO from CTD PMID:17909629
- Gpx1: ISO from CTD PMID:11103801
- Gstp1: ISO from CTD PMID:17909032
- Emx2: ISO from CTD PMID:20697358
- Avpi1: ISO from CTD PMID:27935865
- Dnmt3a: ISO from CTD PMID:26192916
- Tgfbr2: ISO from CTD PMID:11074608
- Gstm1: ISO from GAD PMID:15118671; ISO from CTD PMID:17114358
- Serping1: ISO from CTD PMID:27935865
- Myc: ISO from CTD PMID:16289808
- Col6a1: ISO from CTD PMID:23692979
- Ank3: ISO from CTD PMID:27935865
- Fosb: ISO from CTD PMID:27935865
- Mir369: ISO from CTD PMID:25105010
- Mir1a-1: EXP from CTD PMID:23761296
- Pggt1b: ISO from CTD PMID:22028818
- Trp63 (transformation related protein 63): ISO from CTD PMID:20871597
- Rassf1: ISO PMID:12222680; ISO PMID:17325427; ISO from CTD PMID:18337602
- Mir409: ISO from CTD PMID:25105010
- Kcnj15: ISO from CTD PMID:39725264
- Cdh13: ISO PMID:17971904; ISO from CTD PMID:18337602; ISO PMID:9737784
- Ces1f: EXP from CTD PMID:17311802
- Stat3: ISO from CTD PMID:38101582
- Rarb (retinoic acid receptor, beta): ISO from CTD PMID:14656941
- Il1b: ISO from CTD PMID:22369883
- Rad52: ISO from CTD PMID:26013599
- Bhlhe41: ISO from CTD PMID:27935865
- Ugt2b1 (UDP glucuronosyltransferase 2 family, polypeptide B1): ISO from CTD PMID:17416778
- Ids: ISO from CTD PMID:27935865
- Calml3: ISO from CTD PMID:27935865
- Selenop: ISO from CTD PMID:19058871
- Ptma: ISO from CTD PMID:10822126
- Fosl2: ISO from CTD PMID:27935865
- Fgfr1: ISO from CTD PMID:21936542
- Scgb3a2: IEP PMID:20466451; ISO PMID:19418968
- Cxcl14: ISO from CTD PMID:20562917
- Tfrc: ISO from CTD PMID:16904380
- Gja1: ISO from CTD PMID:15166089
- Spp1: ISO from CTD PMID:21552421
- Egfr: ISO PMID:11894009; ISO from CTD PMID:18927287
- Prkn: ISO from CTD PMID:19946270
- Cox17: ISO from CTD PMID:23624903
- Junb: ISO from CTD PMID:16289808
- Birc5: ISO from CTD PMID:15981204
- Xpc: ISO from CTD PMID:17325666
- Pdcd1: ISO from CTD PMID:34166680
- Clca2: ISO from CTD PMID:27935865
- Ar: ISO from CTD PMID:30008631
- Robo1 (roundabout guidance receptor 1): ISO from CTD PMID:17671114
- Grb7: ISO from CTD PMID:21552421
- Stat5a: ISO from CTD PMID:21552421
- Mir30a: ISO from CTD PMID:25105010
- Cwh43: ISO from CTD PMID:27935865
- Ppp1r9b: severity, ISO PMID:21598252
- Erbb3 (erb-b2 receptor tyrosine kinase 3): ISO from CTD PMID:12483526
- Mir34b: ISO from CTD PMID:21339737
- Dok3: ISO from CTD PMID:20139980
- Secisbp2l: ISO from CTD PMID:28604730
- Mir193a (microRNA 193a): ISO from CTD PMID:25105010
- Fgfr2: ISO from CTD PMID:17311802
- Bcl2l1: ISO from CTD PMID:16007126
- Ces1d: ISO from CTD PMID:17114358
- Dnase1l3: ISO from CTD PMID:21720004
- Chrna7: ISO from CTD PMID:24089524
- Il10: ISO from CTD PMID:14587096
- Lmntd1: ISO from CTD PMID:15064703
- Wt1: ISO from CTD PMID:14961577
- Pdcd4: ISO from CTD PMID:27323401
- Riox2 (ribosomal oxygenase 2): ISO from CTD PMID:15897898
- Fen1: IMP PMID:17589521; ISO from CTD PMID:28371273
- Smarcc1: ISO from CTD PMID:21552421
- Fhit: ISO from CTD PMID:10959838
- Mad1l1: ISO PMID:11423979
- Actb (actin, beta): ISO from CTD PMID:23692979
- Pycard: ISO from CTD PMID:16778195
- Ephx1: ISO from CTD PMID:17114358
- Ttr: ISO from CTD PMID:17902193
- Bap1: ISO from CTD PMID:26719535
- Ccng1: ISO from CTD PMID:16289808
- Wnt5a: ISO from CTD PMID:23349696
- Foxm1 (forkhead box M1): ISO from CTD PMID:16489016
- Nos2: ISO from CTD PMID:12460898
- Map2k3: ISO PMID:24233520
- Apc: ISO from CTD PMID:18337602
- Stk11: ISO from CTD PMID:17676035
- Mir410: ISO from CTD PMID:25105010
- Cav1: ISO from CTD PMID:29247004
- Sftpd: ISO from CTD PMID:14522914
- Apoc3: ISO from CTD PMID:19180532
- Ddr1: ISO from CTD PMID:21552421
- Il6: ISO from CTD PMID:26372664
- Morrbid: ISO from CTD PMID:25888808
- Mapk3: ISO from CTD PMID:11884234
- Nppa: ISO from CTD PMID:18717826
- Nqo1: ISO PMID:12018106 | susceptibility, ISO PMID:15781212; ISO PMID:18798003
- Ier2: ISO from CTD PMID:27935865
- Ogg1: ISO from CTD PMID:17441966
- Ercc2: ISO from GAD PMID:15118671 | susceptibility, ISO PMID:17498557
- Eaf2: ISO from CTD PMID:20564326
- Cdc5l: IEP PMID:14647414
- Mir487b: ISO from CTD PMID:25105010
- Slc7a5: ISO from CTD PMID:26621329
- Kdr: ISO from CTD PMID:35917945
- Map4k4: ISO from CTD PMID:27935865
- Pcna: ISO from CTD PMID:11884234
- Tep1: ISO from CTD PMID:11323394
- Nfya: ISO from CTD PMID:16271038
- Mir98: ISO from CTD PMID:27270317
- Becn1 (beclin 1, autophagy related): ISO from CTD PMID:22481206
- Pik3ca: ISO from CTD; ISO PMID:16847462
- Cdkn1b (cyclin dependent kinase inhibitor 1B): ISO from CTD PMID:12466968
- Gclc (glutamate-cysteine ligase, catalytic subunit): ISO from CTD PMID:27935865
- Hmox1: ISO from CTD PMID:15688187
- Tgfb1: ISO from CTD PMID:11074608
- Sidt2: ISO from CTD PMID:27935865
- Mtor (mechanistic target of rapamycin kinase): treatment, IMP PMID:19966866
- Raf1: ISO from CTD PMID:11884234
- Nfe2l2 (nuclear factor, erythroid derived 2, like 2): ISO from CTD PMID:31227482
- Mir494: ISO from CTD PMID:25105010
- Ehmt2: ISO from CTD PMID:20940408
- Sftpb: ISO from CTD PMID:16570259
- Rsl1: ISO from CTD PMID:29054765
- Fos: ISO from CTD PMID:16289808
- Vhl (von Hippel-Lindau tumor suppressor): ISO from CTD PMID:16061637
- Fas: ISO from CTD PMID:26192916
- Ergic3: ISO from CTD PMID:27588471
- Mapk1 (mitogen-activated protein kinase 1): ISO from CTD PMID:11884234
- Smc2: ISO from CTD PMID:27935865
- Cdkn2a: ISO from CTD PMID:11872642; ISO PMID:11872642; ISO PMID:19409458
- Ccn2: ISO from CTD PMID:21552421
- Ercc3: susceptibility, ISO PMID:16835333
- Stim1: ISO from CTD PMID:27863410
- Atox1: ISO from CTD PMID:23624903
- Selenbp1: ISO from CTD PMID:14991897
- Dok2: ISO from CTD PMID:20139980
- Map2k7: ISO from CTD PMID:21317887
- Gstm2: ISO from GAD PMID:15118671
- Eef2: ISO from CTD PMID:21554491
- Sox9: ISO from CTD PMID:27935865
- Pon1: ISO from CTD PMID:16323636
- Mir155: ISO from CTD PMID:25105010
- Mir136: ISO from CTD PMID:25105010
- Ccnd1: ISO from CTD PMID:11307925
- Alox12: IMP PMID:7511046
- Apoe: ISO from CTD PMID:19180532
- Srsf1: IEP PMID:15390079
- Mmp10: ISO from CTD PMID:22022614
- Tyms: ISO from CTD PMID:18281538
- Ramp2: ISO from CTD PMID:17671114
- Akt1: ISO from CTD PMID:12511591
- Chrna3: ISO from CTD PMID:18385738
- Tshr: ISO from CTD PMID:9062474
- Cltb: ISO from CTD PMID:27935865
- Foxp3: ISO from CTD PMID:34166680
- Gjb1 (gap junction protein, beta 1): ISO from CTD PMID:15492231
- Rchy1: ISO from CTD PMID:28191284
- Nrg1: ISO from CTD PMID:28604730
- Ggt5: ISO from CTD PMID:9374738; ISO PMID:9374738
- Efnb2: ISO from CTD PMID:27935865
- Il1r2: ISO from CTD PMID:27935865
- AI480526: ISO from CTD PMID:34561789
- Mpo (myeloperoxidase): ISO from CTD PMID:12111688
- Mir34c (microRNA 34c): ISO from CTD PMID:25105010
- Notch2: ISO from CTD PMID:17804716
- Htra1: ISO from CTD PMID:27935865
- Gstp2: EXP from CTD PMID:17909032
- Gata6: ISO from CTD PMID:16271038
- Snd1: ISO from CTD PMID:25940438
- Tsc1: IMP PMID:19966866
- Chd4 (chromodomain helicase DNA binding protein 4): ISO from CTD PMID:30008631
- Nat1: susceptibility, ISO PMID:9626964
- Atg101: ISO from CTD PMID:27935865
- Prdx1: ISO from CTD PMID:22537621
- Met: ISO from CTD PMID:20934974
- Esr1: ISO from CTD PMID:11872642
- Ikbkg (inhibitor of kappaB kinase gamma): ISO from CTD PMID:17114358
- Tlr9: ISO PMID:18763053
- Anxa2: ISO from CTD PMID:20682992
- Tsc2: ISO from CTD PMID:30008631
- Erbb2: ISO from CTD PMID:12483526
- Mir302d: ISO from CTD PMID:25105010
- Ifng: ISO from CTD PMID:7614408
- Cdkn1a: ISO from CTD PMID:12466968
- Hey1: ISO from CTD PMID:17804716
- Gast: ISO from CTD PMID:11208460
- Mir146 (microRNA 146): ISO from CTD PMID:25105010
- Mir432: ISO from CTD PMID:25105010
- Hnf1b: ISO from CTD PMID:39887605
- A2m (alpha-2-macroglobulin): ISO from CTD PMID:17902193
- Hes1 (hes family bHLH transcription factor 1): ISO from CTD PMID:17804716
- Tyrp1: ISO from CTD PMID:21552421
- Mir31: ISO from CTD PMID:20237410
- Id3: ISO from CTD PMID:21552421
- Cyp2a5: ISO from CTD PMID:10441482
- Slc3a2: ISO from CTD PMID:26621329
- Chrna2 (cholinergic receptor nicotinic alpha 2 subunit): ISO from CTD PMID:28604730
- Fgf9: ISO from CTD PMID:20464547
- Apoa1: ISO from CTD PMID:19180532

Genes annotated directly: ISO from CTD (6):
- Braf (B-Raf proto-oncogene, serine/threonine kinase)
- Fasl (Fas ligand)
- Irf1 (interferon regulatory factor 1)
- Map3k8 (mitogen-activated protein kinase kinase kinase 8)
- Ppp2r1b (protein phosphatase 2, regulatory subunit A, beta)
- Slc67a1 (solute carrier family 67 member 1)

Shown not to apply (2):
- Mmp1a (matrix metallopeptidase 1a (interstitial collagenase))
- Mmp1b : no association, ISO PMID:19843588

Identifier: DOID:9005172
Synonyms: lung neoplasm; pulmonary neoplasm; pulmonary neoplasms
Parent terms: is a lung disease; is a Respiratory Tract Neoplasms
Child terms with annotated genes: pulmonary venoocclusive disease 2 (1); lung cancer (6659); malignant mesothelioma (142); lung benign neoplasm (2); Bronchial Neoplasms (2288); Lung Carcinoid Tumors (4); Carney Triad (3)
